GO term: Malpighian tubule stellate cell differentiation
Species: Drosophila melanogaster
Database: Gene Ontology annotations
Description: The process in which a relatively unspecialized cell acquires specialized features of a Malpighian tubule stellate cell. A Malpighian tubule stellate cell is a specialized epithelial secretory cell that moves chloride ions and water across the tubule epithelium.
Identifier: GO:0061330
Parent terms: is a epithelial cell differentiation; part of Malpighian tubule development
Aspect: biological process
Evidence codes: IEP expression pattern; IGI genetic interaction; IMP mutant phenotype

Genes annotated directly (3):
- hbs (hibris): involved in, IEP PMID:9927461; IMP PMID:9927461
- tsh (teashirt): involved in, IEP PMID:15936749; IMP PMID:23404107; IEP PMID:9927461
- tio (tiptop): involved in, IEP PMID:15936749; IGI with tsh PMID:23404107
